regulation of nucleocytoplasmic transport
Homo sapiens, Harmonizome dataset GO Biological Process Annotations 2023

Any process that modulates the frequency, rate or extent of the directed movement of substances between the nucleus and the cytoplasm. (Gene Ontology, GO_0046822)

Link: http://amigo.geneontology.org/amigo/term/GO_0046822
Set type: biological process
Association: gene-biological process associations from curated gene annotations
Measurement: association by literature curation

Genes (17):
- AAAS (aladin WD repeat nucleoporin)
- BMP4 (bone morphogenetic protein 4)
- FRAT1 (FRAT regulator of Wnt signaling pathway 1)
- FRAT2 (FRAT regulator of Wnt signaling pathway 2)
- GSK3B (glycogen synthase kinase 3 beta)
- IFI27 (interferon alpha inducible protein 27)
- KHDRBS1 (KH RNA binding domain containing, signal transduction associated 1)
- MX2 (MX dynamin like GTPase 2)
- NEDD4 (NEDD4 E3 ubiquitin protein ligase)
- NUP214 (nucleoporin 214)
- PTPN14 (protein tyrosine phosphatase non-receptor type 14)
- RBM4 (RNA binding motif protein 4)
- SIRT7 (sirtuin 7)
- TGFB1 (transforming growth factor beta 1)
- TMEM53 (transmembrane protein 53)
- TPR (translocated promoter region, nuclear basket protein)
- UHMK1 (U2AF homology motif kinase 1)
